# Advanced Head and Neck Carcinoma

Organism: Homo sapiens
Source: DisGeNET, all sources
Class: Neoplastic Process

Score below 0.1, mostly text-mined (25):
EGFR CDKN2A CD44 ERCC1 TP53 H3P10 AGRP ALB XIAP CDKN1B ERCC4 XRCC6 GSTP1 HSPD1 MDM2 PECAM1 SHOX2 TP53BP1 ARTN MAPKAPK2 CYP39A1 KRT20 COL18A1 ING5 LIAT1

UMLS: C4329280
